# glioblastoma

Organism: Homo sapiens
Source: DISEASES (Jensen lab), experiments channel; confidence from 1 to 5

A malignant astrocytoma characterized by the presence of small areas of necrotizing tissue that is surrounded by anaplastic cells as well as the presence of hyperplastic blood vessels, and that has material basis in abnormally proliferating cells derives from multiple cell types including astrocytes and oligondroctyes.

Genes annotated directly: confidence 1, TIGA (26):
RAVER2, RFX4, GSDMC, FAM181B, TCP11L2, CNEP1R1, HBA2, HBZ, PLA2G6, MPG, SEC61G, POLR3K, SNRNP25, CACHD1, HEATR3, HBM, JAK1, SLC16A8, PICK1, SOX10, POLR3B, RHBDF1, BAIAP2L2, NPRL3, POLR2F,
TENT4B

Genes annotated directly: confidence 2, TIGA (31):
ATP1B2, TERT, MTAP, LIME1, DMRTA1, CDKN2B, STMN3, ARFRP1, CD68, EFNB3, SOX15, FXR2, TP53, CLPTM1L, DNAH2, SLC6A18, SHBG, EGFR, TNFRSF6B, SLC6A19, CDKN2A, EIF4A1, ZBTB46, SLC2A4RG, RTEL1,
MPDU1, GMEB2, SENP3, WRAP53, SAT2, ZGPAT

Identifier: DOID:3068
Synonyms: adult glioblastoma multiforme; GBM; glioblastoma multiforme; glioblastomas; grade IV adult astrocytic tumor; grade IV astrocytoma
Parent terms: is a malignant astrocytoma
